Organism: Homo sapiens
Source: ChEA3 tissue library, upper GI
Content: genes co-expressed with the factor in samples of this tissue

Co-expressed genes (300):
TSSK5P, FAM53A, MTSS2, CCDC71, IRAK1, TP53TG5, TEKTIP1, EIF4G1, TSSK6, RP11-262H14.5, RAPGEF1, MFN2, RANGAP1, MYBBP1A, VAX2, LAMA5, MSN, PKM, FASN, RP11-603B24.2, COL17A1, NUDT4B, NUDT4P2, PLEC, SACK1D,
GJA3, LMNA, IQCJ-SCHIP1, CDC25B, PRPS1P2, SENP3, POM121, IGFBP6, RP11-565P22.6, ALG1L6P, HSFX1, ULBP3, YBX1, ILRUN, ATP5MF-PTCD1, ZC3H7B, MYOF, EGFR, RPS6KA4, PPAN-P2RY11, KREMEN2, TPD52L2, ANXA2P1, MMP14, ARTN,
RP4-730K3.3, ALDOA, VAV2, UBQLN4P1, PKDREJ, CS, EIF3B, MYBL2, RP11-274B21.4, NACC1, ADAR, CAPN1, MTCL2, SSTR5, TIGD3, HOXD11, XRCC6P2, ITGB4, NEK2P4, SCD, SRP9P1, DLST, MYH9, ANKRD52, FERMT1,
HMX1, EIF5A, RP11-989E6.13, NCAPD2, AC090945.1, SLC9A3P2, UBQLN1, SAPCD2, RAI1, KRT9, FKBP8, KCNJ5-AS1, PPP1R26, ATP2A2, AHCY, GEMIN8P4, NUP188, SEPTIN9, AL021546.6, MTX1LP, PFN1, RAVER1, KLK6, ARF3, TLX1,
G6PD, ALX4, LGALS3BP, EIF4H, HDGF, WNT7B, RP11-500M8.7, MYO1E, AL109923.1, CCT5, WNT3A, YWHAG, VOPP1, AEN, AGRN, HOXD13, RP11-598P20.3, CCT6A, RP5-961K14.1, NDOR1, CDH3, LMNB1, OXCT2, POTEF, KIF1C,
XRCC6, ITGA6, CEP55, FIBCD1, GANAB, NECAB2, PDIA3, SEC16A, FOXM1, BNC1, SLC25A5P5, NET1, TEX19, HNRNPA3P12, IQGAP1, TMEM250, KLK14, EEF1A1P16, ATP1A1, EEF2, CTSZ, YBX1P2, C1QL4, FAM201B, SLC38A1,
PAX7, YWHAZP2, GOT2, KRT8P14, SURF4, SMG5, SF3B3, INHA, ACTN4, RP11-146E13.5, SSU72L5, SPR, UGT1A3, GPC1, LHX3, SSU72L2, SLC39A1, PADI3, ISY1-RAB43, ACTN1, CAV1, HELZ2, PSPHP1, PFKP, SH2D5,
CSE1L, DUSP5P1, HOXC13, TRRAP, HCFC1, UPF1, PRNP, SENP3-EIF4A1, PLXNA1, HOXD12, LPCAT1, RP11-244F12.1, PCNPP1, ACTBP1, GAPDHP38, PYGB, ARHGAP23, FSCN1, SCRN1, PLK1, IGLV5-52, AC002985.3, PRRC2B, CYP26C1, SLC7A8,
HNRNPA1P8, INCENP, SH2D2A, HOXC10, ADRA1B, RXRA, RP11-343C2.11, RP11-216L13.21, CCT5P2, PXN, POLR2A, ZNF768, RP11-5P18.10, ESPNL, NSUN2, NUP210, IARS1, ZNF572, RP11-529F4.1, ABHD17AP4, PCNA, HSPE1P3, SNRPFP1, AJUBA, ELF4,
U2AF2, ACTL8, KRT74, HTR6, FLII, RP11-571M6.15, TDRD7, RP11-61N20.3, CORO1C, MICALL1, MCM7, KRT8P13, SACK1H, PPIAP9, CRYBB2, AC005336.4, NSMF, TKT, PGAM1, KIFC1, RP4-641G12.4, NOLC1, GAPDHP69, TVP23C-CDRT4, OAS3,
PSMD2, NDC1, CCT3, RANP1, NUTM2G, IARS2, STK40, KRT8P48, SLC3A2, SUMF2, GTF2IP4, SLC7A1, RP11-540B6.2, GAPDHP58, LMNB2, NFE2L1, ANXA8, CYP2F2P, POTEKP, CHCHD2P8, HNRNPA1P26, KCNH4, USP18, HMGA1P8, TUBB4B,
CTD-2033A16.2, MAP7D1, HMGA1P1, CAPRIN1, CCAR2, SLC7A5, EMX1, MROH6, SLC38A10, GAPDHP65, FBXL19, ACTBP2, GAPDHP61, HSPE1-MOB4, EN1, UCN2, ARHGDIA, BNIP3P11, SLC1A5, HNRNPA3P10, PSME2P2, RP11-458F8.1, KLK9, TUBB2BP1, VSTM5

Transcription factor: CENPB (centromere protein B)
